Organism: Homo sapiens
Source: miEAA, GO Annotations indirect mature

microRNAs (2):
hsa-miR-20a-5p, hsa-miR-25-3p

microRNA set: mRNA guanylyltransferase activity (GO:0004484)
